# Hepatocellular carcinoma adult

Organism: Homo sapiens
Source: Enrichr library Rare Diseases AutoRIF ARCHS4 Predictions
Set type: genes associated with a disease
Resource: https://amp.pharm.mssm.edu/geneshot/

Genes (200):
ABCC1, ABCD1, ABTB2, ACIN1, ACTN4, AKT1S1, AMPD3, ANAPC2, ANKRD52, APH1A, ARHGEF10L, ARHGEF11, ATP13A3, ATRN, ATXN2L, B4GALT5, BAG6, BCL3, C1QC, CALR, CAPN1, CAPNS1, CAPZB, CARM1, CCR5,
CEBPB, CENPB, CERS2, CHMP4B, CHPF2, CLCN7, CLPTM1, CLUH, CMTR1, CREG1, CTSA, CTSB, CTSD, CTSZ, CYFIP1, DLST, DNM2, DOT1L, DRAM1, DUSP5, EHD1, EHD4, EIF3B, EIF4G1, EPOP,
ERF, FAM120A, FCGRT, FLII, FLVCR2, FOSL2, FURIN, GAA, GAK, GANAB, GCN1, GNB2, GPR84, GRAMD1A, GRINA, GRN, HDLBP, HELZ2, HEXB, ICAM1, IER3, IGF2R, IL13RA1, IL1RN, INF2,
INPPL1, INSIG1, IRAK2, ISY1-RAB43, KDM5C, KHNYN, KIAA2013, LAMP1, LASP1, LILRB4, LRRC59, MAFG, MAN2B1, MAPKAPK2, METRNL, MGAT1, MGAT4B, MINK1, MMP14, MMP19, MOGS, MSC, MYH9, MYO1E, MYO9B,
NACC1, NAGLU, NDST1, NECTIN2, NFE2L1, NFKB1, NFKB2, NFKBIE, NIBAN2, NINJ1, NOMO1, NOMO2, NOP9, NUCB1, OGFR, OSGIN1, P4HB, PACSIN2, PFKFB3, PHRF1, PI4K2A, PI4K2B, PIM3, PLAUR, PLCB3,
PLEKHM2, PLXNB2, PNPLA6, PPARD, PPIF, PPP6R1, PSAP, PTBP1, PTPN1, PVR, PXDC1, RAB20, RAB35, RAB5C, RAB7B, RAD23B, RAPGEF1, RELB, RIPK1, RNF19B, RRBP1, SBNO2, SCAF1, SDC4, SDF4,
SEC16A, SEC61A1, SEPTIN9, SIGLEC1, SLAMF7, SLC15A3, SLC16A3, SLC39A14, SLC39A7, SLC4A2, SMG5, SNX9, SOCS3, SPHK1, SPSB1, SQOR, SQSTM1, SRC, SRXN1, STEAP3, SUPT6H, SURF4, SZRD1, TAOK2, TFE3,
TGOLN2, TICAM1, TJP2, TM9SF4, TMBIM1, TMEM127, TMEM51, TMEM63B, TNFAIP2, TNIP1, TNS3, TOM1, TPD52L2, TRAF1, TRIM25, TRIP10, TTYH3, U2AF2, UBE2Z, UNC93B1, UPF1, VAC14, WDR1, ZC3H12A, ZDHHC5
